Horsepox virus HSPV066 (DNA polymerase; Provisional)
Homo sapiens, Enrichr library Virus-Host PPI P-HIPSTer 2020

Set type: human proteins that interact, or are predicted to interact, with a virus or viral protein
Resource: http://phipster.org/

Genes (61):
ABI1, APP, ATM, B2M, BAG3, BRCA1, CD8A, CDK2, CSNK2A1, CTNNB1, CUL3, DIAPH1, DOT1L, EGFR, ELAVL1, EP300, ESR1, EVL, EZR, FASLG, FN1, GRB2, GSK3B, HSP90AA1, HSPA4,
HSPA5, HSPA8, ITGA4, MEX3C, MSN, NCBP1, NPM1, PAN2, PDE4D, PSMD1, PSMD4, RAD23B, SFN, SIRT1, SQSTM1, SRC, SRPK2, STAT1, STAT3, SUMO1, TARS1, TP53, TRIB3, TRIM28, UBC,
UBD, VARS1, VCAM1, VCP, WASF1, YWHAB, YWHAE, YWHAG, YWHAH, YWHAQ, YWHAZ
